Organism: Homo sapiens
Source: Enrichr library Rummagene transcription factors
Set type: gene sets mined from supplementary tables of open-access papers
Resource: https://rummagene.com/

Genes (10):
DNASE1, LAMP1, LRCH1, LTBP3, PTK2, SLC35H1, SMYD5, SPRYD7, TMTC4, TOP1MT

Gene list: PMC6292939-41598 2018 36168 MOESM8 ESM.xlsx-MECP2-Unnamed 5 MECP2
Study: PMC6292939
